# Chronic Hepatitis C

Organism: Homo sapiens
Source: Harmonizome dataset DisGeNET Gene-Disease Associations
Set type: disease
Association: gene-disease associations curated from genetic association studies
Measurement: genetic association by data aggregation from genome-wide association and other genetic association studies

Genes (26):
- ABCB11 (ATP binding cassette subfamily B member 11)
- APOE (apolipoprotein E)
- CD81 (CD81 molecule)
- CLTC (clathrin heavy chain)
- CXCL10 (C-X-C motif chemokine ligand 10)
- CXCL8 (C-X-C motif chemokine ligand 8)
- DPP4 (dipeptidyl peptidase 4)
- EPO (erythropoietin)
- FST (follistatin)
- GPT (glutamic--pyruvic transaminase)
- IFNA1 (interferon alpha 1)
- IFNA13 (interferon alpha 13)
- IFNA2 (interferon alpha 2)
- IFNB1 (interferon beta 1)
- IFNG (interferon gamma)
- IFNL3 (interferon lambda 3)
- IFNL4 (interferon lambda 4 (gene/pseudogene))
- IL10 (interleukin 10)
- IL6 (interleukin 6)
- PAEP (progestagen associated endometrial protein)
- SCARB1 (scavenger receptor class B member 1)
- SLC4A1 (solute carrier family 4 member 1 (Diego blood group))
- SOCS3 (suppressor of cytokine signaling 3)
- TLR3 (toll like receptor 3)
- TNF (tumor necrosis factor)
- TRIO (trio Rho guanine nucleotide exchange factor)

Link: https://www.disgenet.org/browser/0/1/0/C3805156
